L-gulonate 3-dehydrogenase activity
Bos taurus, Gene Ontology annotations

Catalysis of the reaction: L-gulonate + NAD+ = 3-dehydro-L-gulonate + H+ + NADH.

Identifier: GO:0050104
Parent terms: is a oxidoreductase activity, acting on the CH-OH group of donors, NAD or NADP as acceptor
Aspect: molecular function
Evidence codes: IBA biological aspect of ancestor; IEA electronic annotation; ISS sequence or structural similarity

Genes annotated directly (1):
- CRYL1 (crystallin lambda 1): enables, IEA; ISS; IBA
